# cellular response to caloric restriction

Organism: Saccharomyces cerevisiae S288C
Source: Gene Ontology annotations
Aspect: biological process
Evidence codes: IGI genetic interaction

Any process that results in a change in state or activity of a cell or an organism (in terms of movement, secretion, enzyme production, gene expression, etc.) as a result of a of caloric restriction, insufficient food energy intake.

Genes annotated directly (1):
- MSN2 (stress-responsive transcriptional activator MSN2): involved in, IGI with MSN4 PMID:20398213

Identifier: GO:0061433
Parent terms: is a cellular response to stress; is a response to caloric restriction
